Disease: Pan-Chung-Bellen syndrome
Species: Mus musculus
Database: Alliance of Genome Resources disease annotations
Description: A syndromic intellectual disability characterized by developmental delay, impaired intellectual development, dysmorphic features, and congenital anomalies in cardiovascular, skeletal, gastrointestinal, renal, and urogenital systems that has material basis in heterozygous mutation in the FRY-like transcription coactivator gene on chromosome 4p11.
Identifier: DOID:0061146
Synonyms: FRYL RELATED DISORDER; PCBS
Parent terms: is a autosomal dominant disease; is a syndromic intellectual disability; is a Multiple Abnormalities
Evidence codes: IEA electronic annotation

Associated genes (1):
- Fryl (FRY like transcription coactivator): implicated via orthology, IEA based on FRYL (Hsa)
